GO term: caveola assembly
Species: Sus scrofa
Database: Gene Ontology annotations
Description: The aggregation, arrangement and bonding together of a set of components to form a caveola. A caveola is a plasma membrane raft that forms a small pit, depression, or invagination that communicates with the outside of a cell and extends inward, indenting the cytoplasm and the cell membrane.
Identifier: GO:0070836
Synonyms: caveola formation
Parent terms: is a plasma membrane raft assembly
Aspect: biological process
Evidence codes: IBA biological aspect of ancestor; IEA electronic annotation; ISS sequence or structural similarity

Genes annotated directly (6):
- CAV2 (caveolin 2): involved in, IEA; IBA; ISS PMID:12633858
- PACSIN2 (protein kinase C and casein kinase substrate in neurons 2): involved in, IEA
- FLOT1 (flotillin 1): involved in, IEA
- IQGAP1 (IQ motif containing GTPase activating protein 1): involved in, IEA
- CAV1 (caveolin 1): involved in, IEA; IBA
- CAV3 (caveolin 3): involved in, IEA; IBA
